Disease: hypertrophic cardiomyopathy 3
Species: Mus musculus
Database: Rat Genome Database disease ontology annotations
Description: A familial hypertrophic cardiomyopathy that has material basis in heterozygous mutation in the alpha-tropomyosin gene (TPM1) on chromosome 15q22.
Identifier: DOID:0110309
Synonyms: cardiomyopathy familial hypertrophic 3; CMH3
Parent terms: is a familial hypertrophic cardiomyopathy
Evidence codes: IAGP association of genotype and phenotype; ISO sequence orthology

Genes annotated directly (1):
- Tpm1 (tropomyosin 1, alpha): IAGP from MouseDO; ISO from CTD; ISO from OMIM; 1 more
